# detection of mechanical stimulus involved in sensory perception of touch

Organism: Caenorhabditis elegans
Source: Gene Ontology annotations
Aspect: biological process
Evidence codes: IGI genetic interaction; IMP mutant phenotype

The series of events involved in the perception of touch in which a mechanical stimulus is received and converted into a molecular signal.

Genes annotated directly (11):
- mec-1 (BPTI/Kunitz inhibitor domain-containing protein;CRE-MEC-1 protein;Papilin): involved in, IGI with mec-5 PMID:8692859; IGI with mec-6 PMID:8692859; IGI with mec-4 PMID:8692859; IGI with mec-12 PMID:8692859; 1 more
- mec-10 (Degenerin mec-10): involved in, IGI with mec-12 PMID:8692859; IGI with mec-15 PMID:8692859
- mec-12 (Detyrosinated tubulin alpha-3 chain): involved in, IGI with mec-10 PMID:8692859; IGI with mec-9 PMID:8692859; IGI with mec-14 PMID:8692859; IGI with mec-1 PMID:8692859; 1 more
- mec-14 (NADP-dependent oxidoreductase domain-containing protein): involved in, IGI with mec-4 PMID:8692859; IGI with mec-12 PMID:8692859; IGI with mec-15 PMID:8692859
- mec-15 (F-box/WD repeat-containing protein mec-15): involved in, IGI with mec-6 PMID:8692859; IGI with mec-18 PMID:8692859; IGI with mec-10 PMID:8692859; IGI with mec-9 PMID:8692859; 3 more
- mec-18 (AMP-binding domain-containing protein): involved in, IGI with mec-5 PMID:8692859; IGI with mec-4 PMID:8692859; IGI with mec-15 PMID:8692859; IMP PMID:8692859
- mec-2 (Band 7 domain-containing protein;Mechanosensory protein 2): involved in, IGI with mec-15 PMID:8692859
- mec-4 (Degenerin mec-4): involved in, IGI with mec-18 PMID:8692859; IGI with mec-9 PMID:8692859; IGI with mec-14 PMID:8692859; IGI with mec-1 PMID:8692859; 1 more
- mec-6 (Mechanosensory abnormality protein 6): involved in, IGI with mec-7 PMID:8692859; IGI with mec-9 PMID:8692859; IGI with mec-15 PMID:8692859; IGI with mec-1 PMID:8692859; 1 more
- mec-7 (Tubulin beta-1 chain): involved in, IGI with mec-6 PMID:8692859
- mec-9 (Kunitz/Bovine pancreatic trypsin inhibitor domain protein): involved in, IGI with mec-6 PMID:8692859; IGI with mec-4 PMID:8692859; IGI with mec-12 PMID:8692859; IGI with mec-15 PMID:8692859

Identifier: GO:0050976
Synonyms: perception of touch, detection of mechanical stimulus; perception of touch, sensory detection of mechanical stimulus; perception of touch, sensory transduction of mechanical stimulus; sensory detection of mechanical stimulus during perception of touch; sensory transduction of mechanical stimulus during perception of touch; tactition, sensory detection of mechanical stimulus
Parent terms: is a detection of mechanical stimulus involved in sensory perception; part of sensory perception of touch
